# RAP2.12 (AT1G53910) (part 2 of 2)

Organism: Arabidopsis thaliana
Source: AGRIS AtRegNet

DAP-seq targets, PMID 27203113, continued:
AT4G17950, AT4G17975, AT4G18255, AT4G18300, AT4G18450, AT4G18460, AT4G18570, AT4G18650, AT4G18660, AT4G18670, AT4G18815, AT4G18920, AT4G19010, AT4G19150, AT4G19180, AT4G19190, AT4G19220, AT4G19390, AT4G19400, AT4G19452, AT4G19520, AT4G19530, AT4G19830, AT4G20080, AT4G20250,
AT4G20390, AT4G20730, AT4G20820, AT4G20830, AT4G20840, AT4G20920, AT4G20980, AT4G21020, AT4G21065, AT4G21213, AT4G21437, AT4G21580, AT4G21700, AT4G21740, AT4G21820, AT4G21970, AT4G22020, AT4G22030, AT4G22066, AT4G22240, AT4G22250, AT4G22290, AT4G22360, AT4G22470, AT4G22720,
AT4G22770, AT4G22810, AT4G22820, AT4G22830, AT4G22990, AT4G23050, AT4G23103, AT4G23330, AT4G23350, AT4G23530, AT4G23540, AT4G23580, AT4G23870, AT4G23930, AT4G24050, AT4G24110, AT4G24140, AT4G24160, AT4G24175, AT4G24231, AT4G24320, AT4G24610, AT4G24760, AT4G24860, AT4G24970,
AT4G24977, AT4G25070, AT4G25170, AT4G25320, AT4G25390, AT4G25410, AT4G25585, AT4G25600, AT4G25770, AT4G25830, AT4G25835, AT4G26190, AT4G26310, AT4G26480, AT4G26542, AT4G26550, AT4G26600, AT4G26680, AT4G26830, AT4G26860, AT4G26950, AT4G27020, AT4G27240, AT4G27250, AT4G27350,
AT4G27530, AT4G27585, AT4G27660, AT4G27790, AT4G27810, AT4G27870, AT4G27900, AT4G28020, AT4G28100, AT4G28180, AT4G28310, AT4G28330, AT4G28420, AT4G28430, AT4G28564, AT4G28570, AT4G28790, AT4G28811, AT4G28990, AT4G29000, AT4G29020, AT4G29030, AT4G29240, AT4G29310, AT4G29440,
AT4G29490, AT4G29560, AT4G29570, AT4G29580, AT4G29590, AT4G29610, AT4G29640, AT4G29650, AT4G29735, AT4G29780, AT4G29905, AT4G29960, AT4G30072, AT4G30097, AT4G30150, AT4G30230, AT4G30320, AT4G30350, AT4G30370, AT4G30390, AT4G30620, AT4G30670, AT4G30730, AT4G30750, AT4G30780,
AT4G30872, AT4G31010, AT4G31020, AT4G31170, AT4G31180, AT4G31250, AT4G31340, AT4G31350, AT4G31430, AT4G31615, AT4G31620, AT4G31890, AT4G32020, AT4G32030, AT4G32105, AT4G32220, AT4G32290, AT4G32510, AT4G32700, AT4G32780, AT4G32785, AT4G32800, AT4G32915, AT4G32920, AT4G33110,
AT4G33440, AT4G33550, AT4G33760, AT4G33800, AT4G33900, AT4G33940, AT4G33970, AT4G34215, AT4G34265, AT4G34290, AT4G34310, AT4G34320, AT4G34360, AT4G34480, AT4G34810, AT4G34910, AT4G34960, AT4G35070, AT4G35120, AT4G35160, AT4G35240, AT4G35380, AT4G35610, AT4G35730, AT4G35750,
AT4G35820, AT4G35985, AT4G35987, AT4G36032, AT4G36180, AT4G36370, AT4G36420, AT4G36520, AT4G36560, AT4G36750, AT4G36808, AT4G36850, AT4G36860, AT4G36925, AT4G36988, AT4G37130, AT4G37250, AT4G37380, AT4G37432, AT4G37445, AT4G37520, AT4G37660, AT4G37690, AT4G37710, AT4G37895,
AT4G37900, AT4G38040, AT4G38090, AT4G38120, AT4G38150, AT4G38200, AT4G38215, AT4G38260, AT4G38350, AT4G38552, AT4G38660, AT4G38670, AT4G38710, AT4G38760, AT4G38940, AT4G39060, AT4G39230, AT4G39240, AT4G39360, AT4G39470, AT4G39550, AT4G39570, AT4G39590, AT4G39700, AT4G39720,
AT4G39790, AT4G39795, AT4G39952, AT4G39955, AT4G40070, AT59, AT5G01010, AT5G01175, AT5G01210, AT5G01225, AT5G01230, AT5G01300, AT5G01335, AT5G01380, AT5G01420, AT5G01445, AT5G01670, AT5G01710, AT5G01712, AT5G01790, AT5G01880, AT5G01980, AT5G02140, AT5G02180, AT5G02430,
AT5G02450, AT5G02480, AT5G02530, AT5G02570, AT5G02590, AT5G02850, AT5G02890, AT5G02970, AT5G03020, AT5G03030, AT5G03110, AT5G03140, AT5G03380, AT5G03460, AT5G03510, AT5G03560, AT5G03660, AT5G03775, AT5G03837, AT5G03858, AT5G03930, AT5G04000, AT5G04050, AT5G04170, AT5G04235,
AT5G04250, AT5G04310, AT5G04420, AT5G04480, AT5G04500, AT5G04610, AT5G04690, AT5G04710, AT5G04760, AT5G04800, AT5G04880, AT5G04910, AT5G04970, AT5G05020, AT5G05090, AT5G05230, AT5G05250, AT5G05450, AT5G05510, AT5G05520, AT5G05550, AT5G05910, AT5G05965, AT5G06050, AT5G06110,
AT5G06210, AT5G06260, AT5G06280, AT5G06380, AT5G06560, AT5G06570, AT5G06670, AT5G06700, AT5G06805, AT5G07020, AT5G07090, AT5G07315, AT5G07330, AT5G07360, AT5G07420, AT5G07490, AT5G07572, AT5G07590, AT5G07650, AT5G07670, AT5G07800, AT5G07950, AT5G08050, AT5G08060, AT5G08090,
AT5G08139, AT5G08230, AT5G08240, AT5G08400, AT5G08450, AT5G08500, AT5G08540, AT5G08565, AT5G08580, AT5G08720, AT5G09390, AT5G09430, AT5G09540, AT5G09560, AT5G09620, AT5G09800, AT5G09850, AT5G09976, AT5G10040, AT5G10060, AT5G10120, AT5G10130, AT5G10410, AT5G10625, AT5G10650,
AT5G10700, AT5G10760, AT5G10770, AT5G10780, AT5G10800, AT5G10850, AT5G10920, AT5G10980, AT5G10990, AT5G11230, AT5G11310, AT5G11350, AT5G11416, AT5G11550, AT5G11570, AT5G11620, AT5G11770, AT5G11840, AT5G11880, AT5G11940, AT5G11990, AT5G12010, AT5G12060, AT5G12340, AT5G12350,
AT5G12360, AT5G12420, AT5G12470, AT5G12890, AT5G12930, AT5G13090, AT5G13100, AT5G13250, AT5G13260, AT5G13340, AT5G13400, AT5G13500, AT5G13520, AT5G13720, AT5G13760, AT5G13890, AT5G13920, AT5G14011, AT5G14090, AT5G14105, AT5G14110, AT5G14230, AT5G14370, AT5G14440, AT5G14450,
AT5G14690, AT5G14720, AT5G14730, AT5G14790, AT5G14850, AT5G14860, AT5G14910, AT5G14970, AT5G15050, AT5G15060, AT5G15870, AT5G16040, AT5G16070, AT5G16140, AT5G16200, AT5G16235, AT5G16250, AT5G16340, AT5G16350, AT5G16470, AT5G16740, AT5G16860, AT5G17040, AT5G17070, AT5G17280,
AT5G17350, AT5G17540, AT5G17560, AT5G17670, AT5G17760, AT5G17980, AT5G18180, AT5G18210, AT5G18320, AT5G18350, AT5G18470, AT5G18525, AT5G18540, AT5G18550, AT5G18590, AT5G18630, AT5G18650, AT5G18740, AT5G18780, AT5G18790, AT5G18840, AT5G19025, AT5G19050, AT5G19090, AT5G19100,
AT5G19110, AT5G19170, AT5G19230, AT5G19290, AT5G19300, AT5G19340, AT5G19370, AT5G19540, AT5G19570, AT5G19580, AT5G19700, AT5G19800, AT5G19810, AT5G19900, AT5G19930, AT5G19950, AT5G19960, AT5G20000, AT5G20060, AT5G20110, AT5G20120, AT5G20200, AT5G20290, AT5G20370, AT5G20660,
AT5G20670, AT5G20740, AT5G20790, AT5G20840, AT5G20870, AT5G21020, AT5G21080, AT5G21100, AT5G21105, AT5G21280, AT5G21960, AT5G21970, AT5G22140, AT5G22150, AT5G22180, AT5G22280, AT5G22310, AT5G22340, AT5G22440, AT5G22530, AT5G22580, AT5G22608, AT5G22620, AT5G22730, AT5G22850,
AT5G22970, AT5G23100, AT5G23110, AT5G23170, AT5G23250, AT5G23390, AT5G23480, AT5G23575, AT5G23610, AT5G23680, AT5G23700, AT5G23850, AT5G23870, AT5G23920, AT5G23930, AT5G24000, AT5G24230, AT5G24318, AT5G24350, AT5G24430, AT5G24490, AT5G24500, AT5G24570, AT5G24580, AT5G24600,
AT5G24690, AT5G24710, AT5G24940, AT5G25070, AT5G25265, AT5G25280, AT5G25340, AT5G25450, AT5G25490, AT5G25570, AT5G25800, AT5G25940, AT5G25990, AT5G26010, AT5G26160, AT5G26180, AT5G26330, AT5G26622, AT5G26673, AT5G26730, AT5G26731, AT5G26775, AT5G26960, AT5G27230, AT5G27330,
AT5G27370, AT5G27400, AT5G27410, AT5G27490, AT5G27510, AT5G27690, AT5G27860, AT5G27970, AT5G27980, AT5G27990, AT5G28040, AT5G28165, AT5G28237, AT5G28300, AT5G28560, AT5G28635, AT5G28641, AT5G28750, AT5G29024, AT5G29054, AT5G30495, AT5G30942, AT5G31804, AT5G31891, AT5G32470,
AT5G32520, AT5G32925, AT5G33230, AT5G33533, AT5G34854, AT5G35090, AT5G35100, AT5G35111, AT5G35160, AT5G35170, AT5G35370, AT5G35605, AT5G35660, AT5G35760, AT5G35930, AT5G35950, AT5G35970, AT5G36210, AT5G36280, AT5G37050, AT5G37145, AT5G37383, AT5G37445, AT5G37670, AT5G37790,
AT5G38010, AT5G38197, AT5G38212, AT5G38220, AT5G38300, AT5G38370, AT5G38400, AT5G38460, AT5G38550, AT5G38610, AT5G38680, AT5G38780, AT5G38790, AT5G38830, AT5G38980, AT5G38990, AT5G39000, AT5G39020, AT5G39770, AT5G39785, AT5G39840, AT5G40040, AT5G40140, AT5G40150, AT5G40450,
AT5G40460, AT5G40470, AT5G40490, AT5G40660, AT5G40720, AT5G40970, AT5G41130, AT5G41170, AT5G41180, AT5G41380, AT5G41400, AT5G41612, AT5G41620, AT5G41690, AT5G41750, AT5G41760, AT5G41765, AT5G41800, AT5G41840, AT5G41940, AT5G41980, AT5G41992, AT5G42140, AT5G42250, AT5G42420,
AT5G42560, AT5G42720, AT5G42765, AT5G43020, AT5G43190, AT5G43390, AT5G43400, AT5G43420, AT5G43870, AT5G44000, AT5G44050, AT5G44060, AT5G44080, AT5G44170, AT5G44220, AT5G44260, AT5G44310, AT5G44320, AT5G44350, AT5G44520, AT5G44540, AT5G44565, AT5G44570, AT5G44574, AT5G44680,
AT5G44760, AT5G44940, AT5G45085, AT5G45095, AT5G45180, AT5G45200, AT5G45590, AT5G45880, AT5G46080, AT5G46390, AT5G46430, AT5G46595, AT5G46610, AT5G46730, AT5G46910, AT5G47030, AT5G47050, AT5G47090, AT5G47150, AT5G47160, AT5G47420, AT5G47455, AT5G47550, AT5G47660, AT5G47930,
AT5G48110, AT5G48360, AT5G48430, AT5G48560, AT5G48590, AT5G48710, AT5G49138, AT5G49140, AT5G49180, AT5G49280, AT5G49350, AT5G49370, AT5G49435, AT5G49530, AT5G49555, AT5G49560, AT5G49700, AT5G49780, AT5G49840, AT5G49920, AT5G50000, AT5G50150, AT5G50350, AT5G50360, AT5G50450,
AT5G50460, AT5G50780, AT5G50860, AT5G50880, AT5G50915, AT5G51105, AT5G51110, AT5G51380, AT5G51440, AT5G51500, AT5G51540, AT5G51560, AT5G51590, AT5G51610, AT5G51670, AT5G51770, AT5G51800, AT5G51900, AT5G51910, AT5G51920, AT5G52020, AT5G52030, AT5G52050, AT5G52420, AT5G52430,
AT5G52530, AT5G52547, AT5G52660, AT5G52710, AT5G52950, AT5G53030, AT5G53080, AT5G53270, AT5G53440, AT5G53570, AT5G53800, AT5G53895, AT5G53910, AT5G54100, AT5G54130, AT5G54240, AT5G54300, AT5G54540, AT5G54585, AT5G54870, AT5G55010, AT5G55040, AT5G55050, AT5G55060, AT5G55070,
AT5G55125, AT5G55180, AT5G55210, AT5G55460, AT5G55507, AT5G55580, AT5G55600, AT5G55610, AT5G55855, AT5G55893, AT5G56140, AT5G56240, AT5G56365, AT5G56747, AT5G56840, AT5G56865, AT5G56880, AT5G56900, AT5G56980, AT5G57010, AT5G57070, AT5G57080, AT5G57200, AT5G57290, AT5G57340,
AT5G57370, AT5G57391, AT5G57410, AT5G57510, AT5G57580, AT5G57710, AT5G57770, AT5G57890, AT5G58020, AT5G58210, AT5G58300, AT5G58400, AT5G58410, AT5G58490, AT5G58520, AT5G58530, AT5G58575, AT5G58680, AT5G58900, AT5G59000, AT5G59020, AT5G59050, AT5G59070, AT5G59100, AT5G59130,
AT5G59170, AT5G59210, AT5G59690, AT5G59732, AT5G59770, AT5G60010, AT5G60060, AT5G60070, AT5G60260, AT5G60320, AT5G60460, AT5G60470, AT5G60680, AT5G60700, AT5G60710, AT5G60800, AT5G60820, AT5G60840, AT5G61180, AT5G61200, AT5G61350, AT5G61412, AT5G61490, AT5G61495, AT5G61530,
AT5G61550, AT5G61560, AT5G61610, AT5G61660, AT5G61710, AT5G61750, AT5G61865, AT5G61880, AT5G61890, AT5G62030, AT5G62065, AT5G62080, AT5G62140, AT5G62150, AT5G62210, AT5G62280, AT5G62370, AT5G62460, AT5G62560, AT5G62580, AT5G62650, AT5G62720, AT5G62730, AT5G62770, AT5G62820,
AT5G62840, AT5G62865, AT5G62930, AT5G63000, AT5G63010, AT5G63080, AT5G63120, AT5G63168, AT5G63380, AT5G63520, AT5G63690, AT5G63930, AT5G64090, AT5G64180, AT5G64230, AT5G64320, AT5G64420, AT5G64430, AT5G64640, AT5G64650, AT5G64680, AT5G65100, AT5G65180, AT5G65220, AT5G65305,
AT5G65340, AT5G65360, AT5G65370, AT5G65480, AT5G65490, AT5G65520, AT5G65550, AT5G65570, AT5G65590, AT5G65620, AT5G65660, AT5G65860, AT5G65900, AT5G65920, AT5G65950, AT5G65990, AT5G66050, AT5G66070, AT5G66090, AT5G66250, AT5G66260, AT5G66270, AT5G66420, AT5G66440, AT5G66558,
AT5G66560, AT5G66580, AT5G66590, AT5G66650, AT5G66658, AT5G66770, AT5G66810, AT5G66816, AT5G66840, AT5G66860, AT5G66940, AT5G67000, AT5G67010, AT5G67020, AT5G67170, AT5G67220, AT5G67290, AT5G67411, AT5G67430, AT5G67510, AT5G67540, ATA1, ATA27, ATAF1, ATB' ALPHA,
ATBRXL2, AtCaN2, AtCDC48B, ATCES1, ATCHR12, ATCHX8, ATCTH, ATE1, ATG8G, ATGSTF13, ATH9, ATHB13, ATL2, ATL4, ATL5, ATL63, ATL8, ATLP-1, ATMAP4K ALPHA1, ATMDAR2, ATMIN7, ATMRK1, ATPD, ATPI4K ALPHA, ATPMEPCRB,
ATPMEPCRC, ATPMEPCRD, ATPQ, ATRER1C1, ATRPAC42, ATS1, ATS2, AtS40-3, ATSAC1, ATTRX4, ATX2, ATXR2, ATZW10, AUF1, AUG4, AUG7, AUX1, AVA-P4, AVP1, AXR3, AZG1, AZG2, B73, BAG1, BAG3,
BAG7, BAP1, BAP2, BAT1, BBC1, BBX10, BBX12, BBX14, BBX15, BBX16, BBX18, BBX19, BBX26, BBX28, BCA4, BCAT3, BCDH BETA1, BEH3, BEL1, BEL10, BEN1, BETA-OHASE 1, BGAL10, BGAL14, BGAL16,
BGAL4, BGAL8, BGLU16, BGLU27, BGLU31, BGLU46, bHLH093, bHLH38, BIM1, BIO1, BKI1, BLH2, BLH3, BLH4, BLH5, BLOS1, BMY2, BOA, BON2, BOP1, BOP2, BPC5, BPS3, BRCA2(IV), BRG2,
BRH1, BRI1, BRXL4, BSK1, BSK10, BSK11, BSK2, BSK4, BSK9, BSL1, BSL2, BST1, BT3, BTS, BUB3.1, BUBR1, BXL1, BXL2, BZIP25, BZIP60, BZIP61, BZR1, C/VIF2, CAF1, CAK1AT,
CAK4, CalS7, CAMBP25, CAO, CaS, CASP1, CAT6, CAT7, CAX1, CAX11, CAX2, CBF1, CBF2, CBF4, CBL10, CBSX4, CBSX5, CCB3, CCD7, CCD8, CCR1, CCR4, CCS, CDC48C, CDKC2,
CDPK6, CDS1, CEJ1, CHB3, CHC1, ChiC, CHLM, CHR24, CHR42, CHX12, CHX16, CHX20, CHX25, CHX6B, CHX9, CI51, cICDH, CID11, CID12, CID9, CIL, CINV1, CINV2, CIP7, CIPK15,
CIPK16, CIPK18, CIPK22, CIPK26, CIPK3, CIPK4, CIPK5, CIPK7, CKB1, ckl12, CKS, CKX2, CKX3, CKX4, CKX7, CLE1, CLE10, CLE14, CLE17, CLE40, CLE41, CLE8, CLH1, CLL1, CLPB3,
CLPP3, CLT1, CLT3, CML37, CMPG1, CMPG2, CNGC16, CNGC18, CNGC4, CNX1, COAD, COBL5, COBL7, COL3, COL4, COL5, COP9, COPT3, COPT5, COR27, COR413-PM1, COR413-PM2, CORI3, COX10, CP1,
CP33, CPD, cpHsc70-1, CPK13, CPK16, CPK5, CPK6, CPN20, CPNIFS, CPR5, CPSF160, cPT4, cPT6, CR88, CRD1, CRF1, CRF12, CRF2, CRF3, CRF4, CRF5, CRF7, CRF9, CRK18, CRK23,
CRK26, CRK29, CRK3, CRK5, CRR42, CRY1, CRY3, CSDP1, CSLC12, CSLD4, CSLE1, CSN6A, CSP3, CSP41A, CSR1, CTF18, CTR1, CUC2, CUE1, CUL4, CW9, CWINV5, CXE12, CXE13, CXE17,
CXE20, CXIP1, CXIP2, CYCA3;2, CYCA3;4, CYCB1;3, CYCD2;1, CYCD5;1, CYCD7;1, CYCP3;2, CYP38, CYP702A2, CYP706A1, CYP707A4, CYP709B2, CYP71A14, CYP71B21, CYP71B36, CYP735A2, CYP77A4, CYP78A5, CYP78A6, CYP78A7, CYP78A9, CYP79F2,
CYP81D1, CYP81D11, CYP81D4, CYP81D5, CYP81F2, CYP81F3, CYP81F4, CYP81G1, CYP82C3, CYP84A4, CYP86A2, CYP86A4, CYP86A7, CYP86A8, CYP86B1, CYP89A2, CYP89A3, CYP89A7, CYP89A9, CYP91A2, CYP94B1, CYP94B3, CYP94D2, CYP96A14P, CYP98A3,
CYSD1, CYTC-2, DAA1, DAD1, DAN1, DAR4, DAU2, DAW1, DAZ3, DBP1, DBR1, DCF, DCI1, DCL1, DCP5, DCP5-L, DDB1A, DDF1, ddf2, DEAR2, DEAR3, DEG1, DEG10, DEG15, DEL3,
DELTA-OAT, DELTA-TIP, DFB, DFL1, DFL2, DFO, DFR, DG1, DGK1, DGK2, DGK5, DGK7, DGL, DHAR3, DHDPS1, DHNAT2, DHS1, DI21, DIC2, DIC3, DIN10, DIN11, DIN4, DIR6, DJ1F,
DL1C, DOF2, DOF2.4, DOF4.7, DOG1, DOT1, DPA4, DREB1A, DREB26, DREB2C, DRNL, DRS1, DRT102, DSK2, DTX35, DUF2, DUF7, DUR3, DXPS1, DYW1, E1 ALPHA, E2F3, EBP, EBS5, EC1.5,
ECA2, ECI1, ECP63, ECT11, EDA10, EDA12, EDA3, EDA30, EDA6, EDA8, EDA9, EDD1, EDE1, EDL1, EDL3, EDS16, EFS, EGY3, EICBP.B, EID1, EIF2, EIF2 GAMMA, EIF4B2, EIF4G, eIFiso4G2,
EIP9, EIR1, ELC, ELC-Like, ELF7, ELI3-2, ELO3, ELP2, EMB1006, EMB1135, EMB1144, EMB1290, EMB1303, emb1507, emb1513, emb1796, EMB1873, EMB1923, EMB2219, EMB2271, emb2410, EMB2421, EMB2654, emb2726, emb2734,
emb2735, emb2737, emb2746, EMB2752, EMB2766, EMB2773, EMB2820, EMB3003, EMB3131, EMB3135, EMB3143, EMB975, ENODL16, ENODL17, ENODL19, ENODL6, ENODL7, EPF2, ERCC1, ERD5, ERF-1, ERF1, ERF10, ERF104, ERF11,
ERF12, ERF14, ERF2, ERF38, ERF4, ERF53, ERF6, ERF7, ERF71, ERF8, ERF9, ERL1, ERL2, ERS2, ESC, ESE1, ESE2, ESR1, EXL3, EXL4, EXL5, EXLA2, EXO70B2, EXO70C2, EXO70D3,
EXO70H4, EXP3, EXPA11, EXPA12, EXPA14, EXPA15, EXPA16, EXPA4, EXPA5, EXPA7, EXPA8, EXPA9, EXPB1, F8H, FAB1, FAC1, FAD3, FAD6, FAF3, FANCM, FAP1, FAR4, FAR6, FAS1, FBA4,
FBA7, FBH2, FBH4, FBL17, FBS4, FCA, FD1, FD3, FER1, FEZ, FH4, FH6, FH8, FHY1, FIP1, FIP2, FKD1, FLA1, FLA10, FLA11, FLA17, FLA2, FLA8, FLP1, FLS1,
FLU, FMO GS-OX4, FMO1, FOLT1, FP3, FPA, FPF1, FRA8, FRB1, FRI, FRL2, FRO4, FRS2, FRUCT5, FTIP1, FTRA1, FTRA2, ftsh10, FTSH6, FtsHi1, FUC95A, FUT12, FZR3, G-TMT, G1,
G3Pp4, GA2OX2, GA2OX6, GA3OX2, GA3OX4, GAD3, GAE1, GAE2, GAE3, GAE5, GAE6, GAI, GALS1, GALS2, GALS3, GAMMA-TIP, GAMMA-VPE, GAMT1, GAMT2, GAPCP-2, GASA5, GATA1, GATA12, GATA15, GATA16,
GATA17, GATA2, GATA3, GATA9, GATL2, GATL3, GATL5, GATL6, GATL7, GAUT3, GCH, GCL1, GCR1, GDPD4, GDPD5, GDU1, GEA6, GEK1, GEM, GGPS2, GGPS4, GH9A1, GH9B13, GH9B14, GH9B16,
GH9B18, GH9B5, GH9B6, GH9B8, GH9C2, GIF3, GIK, GIL1, GIS2, GL22, GL3, GlcNAc1pUT1, GLDH, GLDP2, GLIP5, GLK2, GLN1.3, GLP10, GLR2.4, GLR3.6, GLT1, GLX1, GLY1, GMII, GolS1,
GolS10, GP ALPHA 1, GPAT5, GPAT6, GPP1, GPT, GPT1, GPX2, GR, GR1, GRF13, GRF2, GRF5, GRF6, GRP2, GRP23, GRP2B, GRP5, GRP7, GSA2, GSL04, GSL05, GSL09, GSL1, GSTF10,
GSTU12, GSTU13, GSTU14, GT18, GT2, GTA2, GTE7, GTE8, GTF2H2, GTL1, GulLO6, GUN4, GUN5, GUS1, GXMT1, GYRB3, HA2, HA5, HAC12, HAE, HAG1, HAI1, HAI2, HAL3A, HAM2,
HAM3, HAP2, HAT1, HAT22, HAT3.1, HAT9, HB-1, HB-3, HB-7, HB16, HB17, HB21, HB22, HB23, HB24, HB25, HB27, HB28, HB33, HB34, HB4, HB5, HB6, HBP5, HCA2,
HCEF1, HCF107, HCF243, HD1, HDA6, HDA7, HDG1, HDG11, HDR, HEB1, HEC1, HEC2, HEC3, HEMA3, hemb2, HEN2, HHP3, HINT 2, HIPP25, HISN6B, HIT1, HIT3, HK5, HKL1, HKL3,
HLS1, HMA5, HMGA, HMGS, HMT-1, HOG1, HON4, HON5, Hop2, HOS3-1, HP6, HPL1, HR3, HRD, HRS1, HSA32, HSC70-1, HSD3, HSD5, HSF1, HSF4, HSFB4, HSI2, HSL2, HSP23.6-MITO,
HT1, HTA11, HTA13, HTA2, HTA7, HUA1, HUB1, HVA22C, HVA22E, HVA22K, HXK2, HY5, HYR1, IAA10, IAA12, IAA13, IAA15, IAGLU, IAMT1, IAR4, IBH1, IBR10, ICK1, ICK3, ICK6,
ICL, ICR1, IDD11, IDD12, IDL5, IGMT1, IGMT2, ILP1, IM, IMD1, IMD2, IMD3, IMK2, IMPA-7, IMS1, INT2, IPMI1, IPMI2, IPT1, IPT3, IPT4, IPT5, IPT6, IPT7, IPT8,
IQD12, IQD13, IQD18, IQD19, iqd21, IQD22, IQD24, IQD25, IQD26, IQD27, IQD5, iqd8, IRE, IRE1A, IRT2, IRX12, IRX15-L, IRX9, J20, JAZ12, JAZ6, JAZ8, JLO, JMJD5, JP630,
JRG21, KAK, KAN3, KCO5, KCS11, KCS19, KCS2, KCS5, KDR, KDTA, KEA2, KEG, KINESIN-13A, KLCR1, KNAT1, KNAT3, KNAT4, KNAT5, KNAT7, KRP2, KRP6, KT5, KUF1, KUP11, KUP5,
LAC1, LAC10, LAC2, LAC5, LACS3, LACS4, LACS6, LARP1a, LARP1b, LARP1c, LARP6a, LARP6c, LAS, LAX1, LAX3, LBD10, LBD11, LBD18, LBD20, LBD25, LBD33, LBD37, LBD38, LBD4, LCBK1,
LCBK2, LCD1, LCR17, LCR25, LCR48, LCR5, LCR66, LCR85, LDL1, LEC2, LECRKA4.1, LEJ2, LEW3, LFR, LFY, LGO, LGT9, LHCB4.2, LHT1, LHT7, LIG1, LIL3:1, LINC4, LOG2, LOH1,
LOL2, LON1, LON3, LOX3, LOX4, LOX5, LOX6, LPA1, LPA3, LPPbeta, LPR1, LpxK, LRB3, LRL1, LRP1, LRX2, LRX3, LSF1, LSH1, LSH2, LSH6, LSH7, LSM3A, LSP1, LSU1,
LSU2, LSU3, LTA2, LTI65, LTI78, LTP, LTPG2, LUL1, LUL2, LUL3, LUL4, LUP2, LUT2, LYK5, LZF1, MAA3, MAKR3, MAMI, MAML-4, MAN1, MAP1D, MAP65-8, MAP70-1, MAP70-5, MAPKKK15,
MAPKKK16, MAPKKK18, MAPKKK19, MAPKKK20, MAPKKK5, MBD7, MBD9, MBF1B, MBF1C, MBR1, MC2, MC3, MCM4, MCM5, MDA1, MDAR6, MDHAR, MED22B, MED6, MED9, MEE12, MEE23, MEE26, MEE32, MEE59,
MEE62, MEE65, MEE8, MEE9, MEF20, MEF3, MEF8, MEI1, MENG, MES15, MES5, MES9, MGL, MGP3, MGT4, MIF2, MIF3, Mik, MIOX2, MIOX4, MIR156f, MIR161, MIR169b, MIR169i, MIR172b,
MIR2111b, MIR396b, MIR447a, MIR777, MIR845a, MIR864, MIR867, MIR868, MIZ1, MKK4, MKK7, MKS1, MLO12, MLO13, MOD1, MOS6, MP, MPK6, MPK9, MPPBETA, MRD1, MRN1, MRPL11, MS5, mSFC1,
MSI2, MSL5, MSL6, MSR1, MSR2, MSRA5, MSRB3, MSRB5, MSS1, MSS3, mtACP2, mtACP3, mtLPD1, mtLPD2, MTO1, MTO2, MTR4, MUG3, MUM2, MUR4, MURE, MYB0, MYB101, MYB102, MYB104,
MYB108, MYB109, MYB111, MYB112, MYB119, MYB12, MYB120, MYB25, MYB34, MYB3R-4, MYB51, MYB54, MYB61, MYB70, MYB73, MYB78, MYB80, MYB86, MYB9, MYB90, MYBL2, MYBR1, MYC2, MYC3, NAC004,
NAC015, NAC027, NAC028, NAC032, NAC046, NAC049, NAC058, NAC070, NAC073, NAC074, NAC075, NAC083, NAC095, NAC102, NAC2, NADP-ME4, NAF1, NAGK, NAGS1, NAGS2, NAM, NAP7, NAS1, NAT12, NAT7,
NATA1, NBP35, NCED2, NCED3, NCED4, NCED5, NCED9, NDL1, NDL2, NDPK2, NDT1, NEF1, NEK3, NET3A, NET3C, NF-YA6, NF-YB11, NF-YB5, NF-YC1, NF-YC11, NF-YC13, NF-YC6, NF-YC7, NFU2, NFU4,
NFXL1, NFXL2, NGA2, NHD1, NHL1, NHL2, NHL3, NHX2, NHX4, NHX6, NIA1, NIA2, NIC2, NIMIN-2, NIMIN1, NIP1;2, NIP6;1, NIP7;1, NIT2, NIT4, NOA1, NOF1, NP1, NPC1, NPGR1,
NPH4, NPR1, NPX1, NQR, NRAMP1, NRAMP3, NRAMP6, NRB4, NRPA1, NRPB1, NRPB7, NRPD2A, NRT1.1, NRT1.6, NRT1:2, NRT2.4, NRT2.5, NRT2.7, NS1, NSH3, NSL1, NSP5, NST-K1, NTL8, NTM1,
NTRA, NTRB, NTRC, NTT, NUDT17, NUDT18, NUDT21, NUDT9, NUDX23, NUDX25, NUP1, NVL, OASC, OBF5, OBP4, OCT4, OFP1, OFP11, OFP12, OFP13, OFP15, OFP16, OFP18, OFP7, OHP2,
OLEO3, OMR1, OPCL1, OPS, OPT1, OPT5, OPT6, ORA47, ORA59, ORC6, ORP1A, ORP1C, ORP3B, OSM34, OTC, OTP43, OTS2, OVA1, OWL1, OXA1L, P58IPK, P5CS1, P5CS2, PA2, PAA1,
PAA2, PAB2, PAB3, PAB7, PAB8, PAD2, PAD3, PAD4, PAKRP1, PAL1, PAL2, PAL3, PAM68, PANC, PAO1, PAO3, PAP2, PAP22, PAP23, PAP26, PAP9, PARC6, PARVUS, PAS2, PAT2,
PBB2, PBRP, PC1, PCFS4, PCK1, PCK2, PCL1, PCN, PCNA1, PCR1, PCR2, PCS1, PD1, PDAT, PDC2, PDC3, PDCB4, PDCB5, PDE247, PDE320, PDE331, PDE334, PDF1A, PDIL1-3, PDIL1-4,
PDIL1-5, PDIL1-6, PDIL2-3, PDLP1, PDLP4, PDLP7, PDS1, PDV1, PDX1.1, PDX1.2, PDX2, PE11, pEARLI4, PEN2, PEP, PER64, PERK12, PERK13, PERK14, PERK5, PERK7, PERK8, PERK9, PEX11C, PEX5,
PEX7, PFA-DSP5, PFC1, PFD3, PFI, PFK2, PFK6, PFN2, PFS2, PG1, PG2, PGA4, PGDH, PGI1, PGM, PGP1, PGSIP3, PHB3, PHB4, PHOS32, PHOT1, Phox4, PHR2, PHS1, PHT1;4,
PHT1;5, PHT1;7, PHT1;8, PHT3;1, PHT3;2, PHT3;3, PHT4;2, PHT4;3, PHYC, PHYD, PI4K GAMMA 1, PID, PIF3, PIF4, PIL5, PIN1, PIN1AT, PIN4, PIN6, PIP1;4, PIP1;5, PIP2;4, PIP2A, PIP2E, PIP5K2,
PIP5K9, PIPK10, PIRL2, PIRL9, PK1, PLA-I{beta]2, PLA-I{gamma}1, PLA2A, PLAT1, PLC8, PLDGAMMA2, PLDP2, PLIM2c, PLL1, PLL3, PLL5, PLP3a, PLP6, PLP8, PLSP1, PMAT2, PME1, PME2, PME3, PME38,
PMEPCRA, PMH1, PMH2, PMI1, PMM, PMSR2, PMSR4, PMT2, PMT5, PNM1, PnsB1, PnsL2, POK2, POLD4, Pol{lambda}, POR, PP2-A10, PP2-A15, PP2-B1, PP2-B11, PP2-B14, PP2A-1, PP2A-2, PP2C5, PP2CA,
PP2CG1, PP5.2, PPa6, PPDK, pPLAIIIbeta, PR5, PRA1.B1, PRA1.B3, PRA1.E, PRA1.F1, PRA1.H, PRA7, PREP1, PREP2, PRF1, PRF3, PRF5, PrfB3, PRK1, PRL1, PRMT10, PRMT1A, PRMT3, PRMT4B, PRMT6,
PRP4, PRS3, PS1, PSAD-1, PSAD-2, PSAF, PSAH-1, PSAH2, PSAT, PSB27, PSBO2, PSBP-1, PSBP-2, PSBR, PSD3, PSI-P, PSKR2, PTAC13, PTAC17, PTAC9, PTB1, PTEN1, PTF1, PTP1, PTR1,
PUB19, PUB23, PUB24, PUB25, PUB26, PUB29, PUB38, PUB39, PUB49, PUB9, PUM13, PUM20, PUM25, PUM4, PUMP1, PUP4, PUX5, PXY, PYD1, PYD4, PYL1, PYL13, PYL3, PYL4, PYL6,
PYL7, PYM, PYRB, PyrD, QC, QKY, QWRF2, QWRF6, RA-5, RAB28, RABA1g, RABA2D, RABA4B, RABA5d, RABC2b, RAD23A, RAD23C, RAD51C, RALF23, RALFL22, RALFL34, RALFL6, RAP2.1, RAP2.10, RAP2.4,
RAP2.6, Rap2.6L, RAP2.9, RAPTOR1, RAPTOR2, RAS1, RBE, RBK1, RBL1, RBL12, RBL3, RBL7, RBOH F, RBOHB, RBP45A, RBP45B, RBP47C, RBP47C', RCF3, RD2, RDH2, RDR2, RDUF2, RECA1, RECQL2,
REF6, RER1, RER1B, RFC3, RFO1, RGA1, RGF6, RGL2, RGL3, RGLG2, RGP4, RGXT3, RH36, RH39, RH8, RHA3A, RHA3B, RHB1A, RHF2A, RHL2, RHON1, RHS17, RIBA2, RIE1, RIN1,
RING1, RIP1, RKP, RLK902, RLP12, RLP23, RLP26, RLP34, RLP50, RLP51, RLP57, RMF, RNL, ROH1, ROP9, ROPGEF1, ROPGEF5, ROS3, ROS4, RP1, RPA2, RPA32B, RPL, RPL15, RPL4,
RPN1A, RPS10B, RPS15AD, RPS17, RPS2, RPS28, RPSAb, RPT2a, RPT4A, RPT6A, RRP41, RS2Z32, RS31a, RSH2, RSR4, RSW10, RSZ22, RTFL1, RTFL15, RTFL8, RTM2, RUG1, RUG3, RUP2, RUS1,
RUXF, S6K2, SAC3C, SADHU1-1, SADHU10-1, SADHU5-2, SAG12, SAG21, SAMBA, SAMTL, SAP, SAP5, SAR1, SAUR21, SAUR36, SBP3, SBT5.4, SCA3, SCL8, SCO1, SCO2, SCO3, scpl33, SCPL34, scpl35,
SCR, SD2-5, SD3, SDF2, SDG38, SDG4, SDH2-1, SDH2-2, SDH4, SDHAF2, SDN2, SDP1-LIKE, SDR4, SEC15B, SEC3B, SEF, SELT, SEOa, SEP2, SERAT1;1, SESA5, SETH3, SETH6, SFC, SFGH,
SFH12, SGR5, SGR9, SGT1B, SHH2, SHI, SHN1, SHR, SHS1, SHV2, SHW1, SIB1, SIEL, SIGE, SIK1, SIM, SIP1A, SIP2, SIP4, SIR, SIRB, SIS3, SK13, SK20, SK21,
SK32, SK6, SKIP6, SKOR, SKS1, sks10, sks15, sks16, SKS2, sks5, SLD1, SLD5, SLO2, SLP2, SMAP1, smB, SMO2-2, SMP2, SMT3, SNF7.1, SNRK2-8, SNRK2.2, SNRK2.9, SNX2b, SOB3,
SOM, SOS5, SP1L4, SPA1, SPCH, SPDS1, SPDS2, SPDS3, SPL, SPL12, SPL8, SPP, SPPL5, SPS2, SPX3, SPX4, SQE2, SQE3, SQE6, SRC2, SRF5, SRO1, SRO2, SRO3, SRP3,
SRS, SRS6, SRS7, SS3, SSP4, SSP4b, STE1, STH, STI, STIPL1, STL2P, STN8, STP1, STP11, STP12, STT3A, STY1, STY2, STY46, STY8, SUC1, SUC5, SUC9, SULTR1;3, SULTR3;2,
SULTR3;5, SUMM2, SUN1, SUS2, SUVH2, SUVH3, SUVR4, SWEET7, SWEET9, SWEETIE, SWI3C, SYCO ARATH, SYN1, SYNC1, SYNC3, SYP122, SYP42, SYP73, SYTD, SZF1, TAA1, TAAC, TAF11b, TAF12, TAF15b,
TAF6B, TAF8, TAG1, TAPX, TAR1, TAT3, TBL1, TBL13, TBL21, TBL22, TBL27, TBL32, TBL41, TBL45, TCH3, TCP11, TCP12, TCP14, TCP15, TCP3, TCP4, TCP5, TCP8, TCP9, TDT,
TED4, TEL1, TEL2, TET12, TET13, TET15, TGA4, TGH, TH1, THA2, THE1, THY-1, TI2, TIC, TIC110, Tic20-IV, Tic22-IV, TIC55-II, TIF3H1, TIFY7, TIL, TIM, TIM23-1, TIM44-1, TIM50,
TINY2, TIP2, TIP2;2, TKPR2, TLP-3, TLP11, TLP9, TMAC2, TMM, TMN1, TMO6, tny, TO1, TOC159, TOM22-I, TOM22-V, TOM3, TOM40, TOPII, TOR, TPLATE, TPPB, TPR12, TPR15, TPR2,
TPS03, TPS11, TPS14, TPX1, TRFL2, TRM10, TRM21, TRM25, TRM27, TRM31, TRP1, TRX-M4, TRXF2, TT4, TT5, TTA1, TTG2, TTL4, U11/U12-31K, UBA 2, UBA2A, UBC20, UBC25, UBC32, UBC37,
UBP13, UBP17, UBP18, UBP2, UBP21, UCC2, UCC3, UCN, UCNL, UDG4, UGD1, UGE2, UGE3, UGT71B8, UGT71C5, UGT72E2, UGT73C7, UGT74F1, UGT78D1, UGT78D3, UGT84B1, UGT85A4, UGT85A5, UGT85A7, UGT87A2,
UGT88A1, UGT89B1, UMAMIT1, UMAMIT11, UMAMIT2, UMAMIT21, UMAMIT25, UMAMIT32, UMAMIT43-psi, UMAMIT44, UMAMIT7, UMAMIT9, UNE1, UNE10, UNE17, UNE18, UP6, UPM1, UPP, URED, UTR1, UTR2, UTR6, UVR8, UXS1,
VAD1, VAR3, VAT1, VCR, VFB1, VPS2.1, VPS24.2, VPS35C, VTC4, WAG1, WAG2, WAKL2, WAT1, WAVH1, WAVH2, WDR5a, WIN1, WIP3, WNK8, WOX1, WOX12, WOX13, WOX14, WOX7, WOX8,
WRI1, WRI4, WRKY12, WRKY14, WRKY15, WRKY2, WRKY24, WRKY26, WRKY27, WRKY28, WRKY29, WRKY3, WRKY32, WRKY35, WRKY53, WRKY54, WRKY55, WRKY57, WRKY58, WRKY6, WRKY62, WRKY65, WRKY7, WRKY70, WRNEXO,
WTF9, WUS, XBAT33, XCT, XGD1, XI-I, XIC, XIF, XK-2, XLG1, XLG2, XRN2, XSP1, XT1, XTH12, XTH13, XTH24, XTH30, XTH31, XW6, XXT3, Y14, YLS5, YUC1, YUC3,
YUC6, YUC8, YY1, ZAT7, ZCF61, ZF2, ZF3, ZFHD1, ZFP10, ZFP2, ZFP8, ZIP11, ZIP3, ZIP5, ZPR3, ZW9, ZWI
